Organism: Homo sapiens
Source: Probes & Drugs

Targets (6):
- DPP9 (dipeptidyl peptidase 9): biochemical pActivity 7.3
- DPP8 (dipeptidyl peptidase 8): biochemical pActivity 6.48
- DPP7 (dipeptidyl peptidase 7): biochemical pActivity 6.38
- FAP (fibroblast activation protein alpha): biochemical pActivity 6.41
- DPP4 (dipeptidyl peptidase 4): covalent; biochemical pActivity 8.96
- PREP (prolyl endopeptidase): biochemical pActivity 6.75

Compound: PD140208
